Itga4
Mus musculus, miEAA, miRTarBase mature

microRNAs (11):
- mmu-let-7b-5p
- mmu-miR-203-3p
- mmu-miR-758-3p
- mmu-miR-337-3p
- mmu-miR-9-5p
- mmu-miR-212-5p
- mmu-miR-338-5p
- mmu-miR-181a-5p
- mmu-miR-3108-5p
- mmu-let-7e-5p
- mmu-miR-706
